Organism: Rattus norvegicus
Source: miRDB v6.0
Method: targets predicted by MirTarget, scored from 50 to 100; a score above 80 is most likely real

Predicted targets, score 80 to 90 (51):
- Lipt2 (lipoyl(octanoyl) transferase 2)
- Kcnj4 (potassium inwardly-rectifying channel, subfamily J, member 4)
- Adarb1 (adenosine deaminase, RNA-specific, B1)
- Ada (adenosine deaminase)
- Nxf1 (nuclear RNA export factor 1)
- Tgm2 (transglutaminase 2)
- Vav3 (vav guanine nucleotide exchange factor 3)
- Hoxb7 (homeo box B7)
- Snapin (SNAP-associated protein)
- Nr1d1 (nuclear receptor subfamily 1, group D, member 1)
- Secisbp2 (SECIS binding protein 2)
- Fxyd3 (FXYD domain-containing ion transport regulator 3)
- Zbtb24 (zinc finger and BTB domain containing 24)
- Pigs (phosphatidylinositol glycan anchor biosynthesis, class S)
- Tmem200a (transmembrane protein 200A)
- Cyb561 (cytochrome b-561)
- Arhgef39 (Rho guanine nucleotide exchange factor 39)
- Abcf2 (ATP binding cassette subfamily F member 2)
- Atg12 (autophagy related 12)
- Clp1 (cleavage factor polyribonucleotide kinase subunit 1)
- Sting1 (stimulator of interferon response cGAMP interactor 1)
- Vegfa (vascular endothelial growth factor A)
- Ctcf (CCCTC-binding factor)
- Abl2 (ABL proto-oncogene 2, non-receptor tyrosine kinase)
- Atp1b2 (ATPase Na+/K+ transporting subunit beta 2)
- Ppp1r11 (protein phosphatase 1, regulatory (inhibitor) subunit 11)
- Gtf2e1 (general transcription factor IIE subunit 1)
- Hyou1 (hypoxia up-regulated 1)
- Vash2 (vasohibin 2)
- Bicdl1 (BICD family like cargo adaptor 1)
- Eloa (elongin A)
- Hic2 (HIC ZBTB transcriptional repressor 2)
- Slc5a2 (solute carrier family 5 member 2)
- Pkig (cAMP-dependent protein kinase inhibitor gamma)
- Edn2 (endothelin 2)
- Gpr155 (G protein-coupled receptor 155)
- Ubash3b (ubiquitin associated and SH3 domain containing, B)
- Lrp4 (LDL receptor related protein 4)
- Aldh6a1 (aldehyde dehydrogenase 6 family, member A1)
- Pla2g2c (phospholipase A2, group IIC)
- Plekhb2 (pleckstrin homology domain containing B2)
- Rnf19a (ring finger protein 19A, RBR E3 ubiquitin protein ligase)
- Smarcd1 (SWI/SNF related BAF chromatin remodeling complex subunit D1)
- Ntsr1 (neurotensin receptor 1)
- Capn5 (calpain 5)
- Nt5e (5' nucleotidase, ecto)
- Pign (phosphatidylinositol glycan anchor biosynthesis, class N)
- Klf7 (KLF transcription factor 7)
- Psmd8 (proteasome 26S subunit, non-ATPase 8)
- Thrap3 (thyroid hormone receptor associated protein 3)
- Klhdc3 (kelch domain containing 3)

Predicted targets, score 90 to 100 (13):
Ube2i Lrch1 Polr3k Tmed4 Tdg Ogt Osbp Cngb3 Eif3b Ppp3r1 Fyttd1 Rflna Satb1

microRNA: rno-miR-1188-3p
